# alpha-sialidase activity

Organism: Mus musculus
Source: Gene Ontology annotations
Aspect: molecular function
Evidence codes: IEA electronic annotation; ISO sequence orthology

Catalysis of the hydrolysis of alpha-glycosidic linkages in oligo- or poly(sialic) acids.

Genes annotated directly (2):
- Neu1 (neuraminidase 1): enables, ISO
- Neu3 (neuraminidase 3): enables, IEA; ISO PMID:12730204

Further genes annotated to more specific terms (2):
Neu2, Neu4

Identifier: GO:0016997
Parent terms: is a hydrolase activity, hydrolyzing O-glycosyl compounds
Child terms with annotated genes: exo-alpha-sialidase activity (4)
